GO term: 3-oxo-5-alpha-steroid 4-dehydrogenase activity
Species: Homo sapiens
Database: Gene Ontology annotations
Description: Catalysis of the reaction: a 3-oxo-5-alpha-steroid + acceptor = a 3-oxo-delta(4)-steroid + reduced acceptor.
Identifier: GO:0003865
Parent terms: is a steroid dehydrogenase activity, acting on the CH-CH group of donors
Child terms with annotated genes: 3-oxo-5-alpha-steroid 4-dehydrogenase (NADP+) activity (3)
Aspect: molecular function
Evidence codes: IBA biological aspect of ancestor; IDA direct assay; IEA electronic annotation; TAS traceable author statement

Genes annotated directly (3):
- SRD5A1 (steroid 5 alpha-reductase 1): enables, IDA PMID:17986282; TAS; IEA; IBA
- SRD5A2 (steroid 5 alpha-reductase 2): enables, TAS; IEA; IBA
- SRD5A3 (steroid 5 alpha-reductase 3): enables, TAS
